Organism: Mus musculus
Source: Gene Ontology annotations
Aspect: biological process
Evidence codes: IBA biological aspect of ancestor; IEA electronic annotation

Genes annotated directly (1):
- mt-Co2 (cytochrome c oxidase II, mitochondrial): involved in, IBA

Genes annotated directly: involved in, IEA (5):
mt-Nd4 mt-Nd4l mt-Nd5 Ndufa7 Ndufs1

Further genes annotated to more specific terms (66):
Ndufa11 Cox7a1 mt-Nd1 Ndufb3 Ndufs6 Sdhd Cyct Cox4i1 Uqcr10 Snca Bid Cyc1 Ndufa8 Ndufb2 Uqcrc1 Cox7a2 Cox8c Cox5b Sdhb Ndufa10 mt-Nd6 Cycs Ndufv1 Uqcrh Ndufs8
Ndufa12 Sdhaf2 mt-Cytb Uqcc3 Uqcrfs1 Mtch2 Dld Ndufv3 Ndufs7 mt-Co3 Cox8b Cox7a2l Ndufc2 Ndufs2 Ndufb9 Cox6a1 Cox7b2 Ndufv2 Cox4i2 Cox7b Uqcrc2 Cox6a2 Ndufs3 Cox7c Coq7
Uqcrq Uqcrb Mir451b Bdnf Uqcr11 mt-Nd2 Ndufb6 Sdhc Cox5a Coq9 mt-Nd3 Cox8a Mir451a Dguok Ndufb8 Sdha

GO term: ATP synthesis coupled electron transport
The transfer of electrons through a series of electron donors and acceptors, generating energy that is ultimately used for synthesis of ATP.
Identifier: GO:0042773
Parent terms: is a respiratory electron transport chain; part of oxidative phosphorylation
Child terms with annotated genes: mitochondrial ATP synthesis coupled electron transport (70)
